Compounds and their targets, Probes & Drugs
Organism: Homo sapiens

TPC2-A1-P: TPCN2 (activator; biochemical pActivity 4.98)
TPC2-A1-N: TPCN2 (activator; biochemical pActivity 5.11)
UM-9: TPCN2 (inhibitor; biochemical pActivity 5.02)
SG-094: TPCN2 (inhibitor; biochemical pActivity 5.08)
PRATENSEIN: TPCN2 (inhibitor; biochemical pActivity 5.59)
LX-1031: TPH1 (biochemical pActivity 5.85); TPH2 (biochemical pActivity 5.79)
PD229924: TPH1 (biochemical pActivity 7.04); NOX1 (cellular pActivity 5.94)
ACT-678689: TPH1 (biochemical pActivity 8.1; cellular pActivity 8.1)
compound 23a [PMID: 33417443]: TPH1 (inhibitor; biochemical pActivity 7.38)
RODATRISTAT ETHYL: TPH1 (other, inhibitor; drug target)
PD132687: TPH2 (biochemical pActivity 4.66); TPH1 (biochemical pActivity 4.5)
LP-533401: TPH2 (biochemical pActivity 5.65); TPH1 (inhibitor; biochemical pActivity 6.23; cellular pActivity 6.4)
DL-6-Fluorotryptophan: TPH2 (inhibitor); TPH1 (inhibitor)
TPT-004: TPH2 (inhibitor; biochemical pActivity 7.8); TPH1 (inhibitor; biochemical pActivity 7.8; cellular pActivity 7.11)
RODATRISTAT: TPH2 (inhibitor; biochemical pActivity 8.15); TPH1 (inhibitor; biochemical pActivity 7.48)
PD242713: TPI1 (biochemical pActivity 4.0)
Phosphoglycolohydroxamic Acid: TPI1 (biochemical pActivity 5.46); FBAA (biochemical pActivity 8.0); ALDOA (biochemical pActivity 6.0)
NSC 11811: TPMT (biochemical pActivity 6.13)
MPO-IN-1: TPO (biochemical pActivity 5.28); MPO (biochemical pActivity 6.25); KCNH2 (biochemical pActivity 5.77)
HX1: TPO (biochemical pActivity 5.8); MPO (biochemical pActivity 8.3); LPO (biochemical pActivity 5.2)
H-AAA-OH : TPP2 (biochemical pActivity 4.85); SLC15A2 (cellular pActivity 4.74)
PD177979: TPP2 (biochemical pActivity 4.92)
L-valyl-L-prolinamide: TPP2 (biochemical pActivity 5.22)
Alpha-methylalanyl-L-proline butylamide: TPP2 (biochemical pActivity 5.3)
PD177983: TPP2 (biochemical pActivity 5.35)
L-valyl-L-proline benzylamide: TPP2 (biochemical pActivity 5.48)
H-Ala-Pro-Ala-OH: TPP2 (biochemical pActivity 5.52)
L-leucyl-L-prolinamide: TPP2 (biochemical pActivity 5.68)
L-norleucyl-L-prolinamide: TPP2 (biochemical pActivity 5.7)
L-norvalyl-L-prolinamide: TPP2 (biochemical pActivity 5.8)
L-valyl-L-proline hexylamide: TPP2 (biochemical pActivity 6.05)
(2S)-aminobutyryl-L-prolinamide: TPP2 (biochemical pActivity 6.24)
PD177993: TPP2 (biochemical pActivity 6.3)
PD177985: TPP2 (biochemical pActivity 6.5)
PD177989: TPP2 (biochemical pActivity 6.57)
PD177987: TPP2 (biochemical pActivity 7.1)
PD177991: TPP2 (biochemical pActivity 7.1)
Butabindide oxalate: TPP2 (biochemical pActivity 8.15)
peptide 4: TPP2 (inhibitor; biochemical pActivity 7.7)
example 8 [WO1999033801A1]: TPP2 (inhibitor; biochemical pActivity 9.44)
